# polysaccharide metabolic process

Organism: Schizosaccharomyces pombe
Source: Gene Ontology annotations
Aspect: biological process
Evidence codes: IEA electronic annotation

The chemical reactions and pathways involving a polysaccharide, a polymer of many (typically more than 10) monosaccharide residues linked glycosidically.

Genes annotated directly (1):
- meu17 (glucan-alpha-1,4-glucosidase): involved in, IEA

Further genes annotated to more specific terms (50):
- aah1 (GPI-anchored glycosyl hydrolase family 13 protein)
- aah3 (GPI-anchored glycosyl hydrolase family 13 protein)
- adg3 (beta-glucosidase Adg3)
- agn1 (cell wall glucan endo-1,3-alpha-glucosidase Agn1)
- ags1 (cell wall alpha-1,3-glucan synthase Ags1)
- asl1 (O-glucosyl hydrolase Asl1)
- atg12 (autophagy-associated ubiquitin-like modifier Atg12)
- atg1801 (WD repeat-containing protein Atg1801)
- atg1802 (phosphatidylinositol-3,5-bisphosphate binding protein Atg1802)
- atg1803 (WD repeat-containing protein Atg1803)
- atg2 (autophagy-associated protein Atg2)
- atg3 (autophagy-associated protein Atg3)
- bgl2 (glucan beta-glucosidase Bgl2)
- bgs1 (primary septum and spore wall linear 1,3-beta-glucan synthase catalytic subunit Bgs1)
- bgs2 (spore wall 1,3-beta-glucan synthase catalytic subunit Bgs2)
- bgs3 (cell wall 1,3-beta-glucan synthase catalytic subunit Bgs3)
- bgs4 (cell wall and secondary septum 1,6 branched 1,3-beta-glucan synthase catalytic subunit Bgs4)
- chr4 (SEL1/TPR repeat protein1, 3-beta-glucan synthase regulatory factor Chf3/Chr4)
- crr1 (glycosyl hydrolase family Crr1)
- eng1 (cell septum surface endo-1,3-beta-glucanase Eng1)
- eng2 (endo-1,3(4)-beta-glucanase)
- exg1 (cell wall glucan 1,6-beta-glucosidase Exg1)
- exg2 (glucan glucosidase exg2)
- exg3 (cell wall glucan 1,3-beta-glucosidase Exg3)
- fyu1 (UTP-glucose-1-phosphate uridylyltransferase)
- gas1 (1,3-beta-glucanosyltransferase Gas1)
- gas2 (1,3-beta-glucanosyltransferase Gas2)
- gas4 (1,3-beta-glucanosyltransferase Gas4)
- gas5 (1,3-beta-glucanosyltransferase Gas5)
- ghs2 (glucosidase)
- gto2 (alpha-glucosidase)
- knh1 (KRE9-like protein)
- mal1 (maltase alpha-glucosidase Mal1)
- mok11 (cell wall alpha-1,3-glucan synthase Mok11)
- mok12 (spore wall alpha-1,3-glucan synthase Mok12)
- mok13 (cell wall alpha-1,3-glucan synthase Mok13)
- mok14 (spore wall alpha-1,4-glucan synthase, meiotic Mok14)
- mug9 (protein mug9)
- psu1 (beta-glucosidase Psu1)
- psu2 (beta-glucosidase Psu2)
- pvg1 (Golgi pyruvyl transferase Pvg1)
- pvg2 (Golgi 4,6-pyruvylated galactose (PvGal) residue biosynthesis protein Pvg2)
- pvg3 (galactosylxylosylprotein 3-beta-galactosyltransferase Pvg1)
- pvg5 (Golgi 4,6-pyruvylated galactose (PvGal) residue biosynthesis protein Pvg5)
- smi1 (beta-glucan synthase adaptor protein Smi1)
- SPOM_SPAC23H3.11C (glucosidase)
- SPOM_SPBC1683.04 (glycosyl hydrolase family 3)
- SPOM_SPBC19C7.04C (uncharacterized protein)
- SPOM_SPBP23A10.11C (circularly permuted 1,3-beta-glucanase)
- ugp1 (UTP-glucose-1-phosphate uridylyltransferase)

Identifier: GO:0005976
Synonyms: polysaccharide metabolism
Parent terms: is a carbohydrate metabolic process; is a macromolecule metabolic process
Child terms with annotated genes: polysaccharide biosynthetic process (27); polysaccharide catabolic process (20); cell wall polysaccharide metabolic process (30); glucan metabolic process (38)
